Relations of Homo sapiens PHTF2 in MSigDB transcription factor motif sets, through Pathway Commons

PHTF2 has its expression controlled by FOXD1; FOXF2; FOXI1; FOXJ1; FOXJ2; FOXO3; FOXO4; VSX1.